Organism: Homo sapiens
Source: GenCC gene-disease validity submissions

Genes (1):
- SLC25A32 (solute carrier family 25 member 32): limited (autosomal recessive, Labcorp Genetics (formerly Invitae)) PMID:26933868 PMID:28443623; limited (unknown, Laboratory for Molecular Medicine); strong (autosomal recessive, PanelApp Australia) PMID:26933868 PMID:28443623; limited (autosomal recessive, ClinGen) PMID:26933868 PMID:28443623

Disease: exercise intolerance, riboflavin-responsive
Identifier: MONDO:0014795
